# male genitalia development (GO:0030539)

Organism: Drosophila melanogaster
Source: FlyEnrichr library GO Biological Process GeneRIF Predicted zscore
Set type: genes predicted for the term from their co-expression with genes already linked to it

Genes (9):
- Brf (Brf RNA polymerase III subunit)
- Caf1-55 (Chromatin assembly factor 1, p55 subunit)
- Chro (Chromator)
- CoRest (CoRest)
- dlp (dally-like)
- egg (eggless)
- Prp40 (pre-mRNA processing factor 40)
- pzg (putzig)
- rumi (rumi)
